Gene set: GOMF_GUANYLYLTRANSFERASE_ACTIVITY
Species: Mus musculus
Database: MSigDB 2026.2.Mm, GO molecular function
Description: guanylyltransferase activity
Exact source: GO:0070568

Members (9):
Zbtb8os, Fpgt, Gmppb, Gdpgp1, Rtcb, Thg1l, Tent4a, Rngtt, Tent4b
